Organism: Drosophila melanogaster
Source: Gene Ontology annotations
Aspect: molecular function
Evidence codes: IBA biological aspect of ancestor; IEA electronic annotation; IKR key residues; ISS sequence or structural similarity

Genes annotated directly (2):
- CG7328 (uncharacterized protein): enables, IEA; ISS; IBA
- CG7551 (uncharacterized protein): enables, IEA; ISS; IBA

Shown not to apply (2):
- CG12289 (uncharacterized protein): enables, IKR PMID:39975507
- CG7335 (uncharacterized protein): enables, IKR PMID:39975507

GO term: ketohexokinase activity
Catalysis of the reaction: ATP + D-fructose = ADP + D-fructose 1-phosphate.
Identifier: GO:0004454
Parent terms: is a phosphotransferase activity, alcohol group as acceptor; is a carbohydrate kinase activity
